Transcription factor: PCGF6 (polycomb group ring finger 6)
Species: Homo sapiens
Database: ChEA3 tissue library, urinary
Content: genes co-expressed with the factor in samples of this tissue

Co-expressed genes (300):
CDC6, CCT4, PRIM1, RFC5, MAD2L1, RAN, MCMBP, DTL, CCT7, SNRNP40, CDC25A, MCM6, UTP18, SCML2, TARS1, TCP1, CDC45, CENPQ, NUP205, XRCC6, RFC2, VRK1, USP39, TSR1, LRR1,
TIPIN, TTK, ORC1, GLO1, FEN1, PAICS, CTPS1, NDC1, LIN9, COPS3, RRM1, NCAPG, NUP133, CSE1L, CDC25C, SAE1, RPA2, C1QBP, KIF11, BUB3, PPAT, MCM3, DDX20, EFTUD2, CCT3,
MCM4, CDC23, MCM10, PRC1, CDCA7, DEPDC1, SF3A3, NUP93, SAAL1, CDK1, WDHD1, DSCC1, CDC7, TAF5, RAD51AP1, BLM, BIRC5, KATNA1, HSF2, ABCE1, NOLC1, TFAM, MCM2, ZWILCH, RFC3,
CKAP2, NCAPH, EXO1, SUPT16H, FANCI, CCNA2, NOL11, PARP1, POLE2, SNRPB, CHD1L, GNL2, CCNB1, GMNN, CENPU, EIF3I, MCM7, ZWINT, GINS2, MTHFD1, IARS1, DRG1, NME1, RNASEH2A, BRIX1,
EIF3B, CHAF1A, LBR, CENPH, MASTL, FBXO5, KIF4A, BORA, BUB1, DHFR, PPA1, EME1, NCAPG2, KPNA2, SSRP1, RFC4, HBS1L, DDX21, LTV1, RBBP7, EXOSC9, NCAPD3, ERCC6L, RCC1, TRIP13,
POLA1, MSH6, PDCD2, STIP1, HMMR, POLA2, LARS1, PCNA, H2AZ1, SLC6A15, ILF2, TXLNG, PPIL1, HNRNPC, TAF4B, XPO5, MTHFD2, DARS2, MRTO4, MZT1, RAC3, LRRC40, FARSB, USP1, RAE1,
GEMIN5, SNRPA1, ELOVL4, SERBP1, MRPL3, VPS33A, ZNF887P, UBE2T, DCLRE1A, NUP88, DDIAS, HAT1, TCOF1, PRMT5, WDR3, PHF5A, DNA2, DCUN1D5, RANBP1, RNF8, RAD54L, BYSL, EIF4A3, TEDC2, LMNB1,
PPP1R8, AURKB, PLK4, RAET1K, ZNF689, NEIL3, AGK, PCMT1, LAS1L, XTBD1, CCT8, GEMIN4, MSH2, NVL, DLGAP5, SLAIN1, NOC3L, SFXN1, ALKBH1, INTS13, RPF2, CCT5, PA2G4, NOP2, UNG,
ALDH18A1, PBK, FIGNL1, CCDC43, RPA1, ABCF2, NAE1, BUB1B, GTPBP4, NT5C3B, NKRF, ASNSD1, DSN1, ZW10, GLA, NEUROG2, MRM2, POLE3, KPNB1, CDCA4, TIMELESS, CENPI, KNSTRN, MARS1, COQ3,
PSMA4, INTS7, YARS1, UBA2, VBP1, HROB, RIOK1, PUS7, TIMM8A, RUMY4, RNF138, NUSAP1, C18ORF21, TRAP1, GTF2H3, SPRTN, EIF3D, CHEK1, PPP1CC, MTFR2, OLA1, RARS1, EPRS1, RIMS4, DHX9,
CCT6A, DESI2, MCM5, NUDT11, SENP3, PRPS1, DPYSL5, ALYREF, MRM3, FBL, PPIH, IMPDH2, ACLY, SLC16A1, PRDX4, POLR1B, SKA2, PPM1G, DCLRE1B, RDM1, SASS6, DBF4, TOPBP1, CEP85, SSB,
STRAP, KIF2C, ABCB10, MAP6D1, WDCP, ELAC2, CHAC2, MRPL37, SNCB, NHP2, SIX1, PRPSAP2, RPAP3, CCNB2, RP11-423H2.1, SSBP1, NUP85, MAD2L2, TMEM74, PUSL1, NABP2, AUNIP, NONO, POLR2B, KDM1A
